Organism: Caenorhabditis elegans
Source: Gene Ontology annotations
Aspect: molecular function
Evidence codes: IEA electronic annotation

Genes annotated directly (1):
- F31D4.2 (Sugar phosphate phosphatase): enables, IEA

GO term: protein-glutamate O-methyltransferase activity
Catalysis of the reaction: S-adenosyl-L-methionine + protein L-glutamate = S-adenosyl-L-homocysteine + protein L-glutamate 5-methyl ester; this reaction is the methylation of peptidyl-L-glutamate to form peptidyl-L-glutamate 5-methyl ester.
Identifier: GO:0008983
Synonyms: protein glutamate O-methylase activity; protein glutamate O-methyltransferase activity
Parent terms: is a S-adenosylmethionine-dependent methyltransferase activity; is a protein carboxyl O-methyltransferase activity
